GO term: SREBP-SCAP complex retention in endoplasmic reticulum
Species: Xenopus laevis
Database: Gene Ontology annotations
Description: Any process in which the SREBP-SCAP complex is maintained in the endoplasmic reticulum and prevented from moving elsewhere. The SREBP-SCAP complex is formed by the association of sterol regulatory element binding protein (SREBP) and SREBP-cleavage-activating protein (SCAP). In the absence of sterols, the SREBP-SCAP complex is packaged into COPII vesicles and travels to the Golgi apparatus to be processed. In the presence of sterols, the complex binds ER-resident proteins such as INSIG, which retain the complex in the ER.
Identifier: GO:0036316
Parent terms: is a maintenance of protein localization in endoplasmic reticulum; is a negative regulation of SREBP signaling pathway; part of cellular response to sterol
Aspect: biological process
Evidence codes: ISS sequence or structural similarity

Genes annotated directly (1):
- insig2.L (insulin induced gene 2 L homeolog): acts upstream of or within, ISS
